Organism: Mus musculus
Source: Enrichr library miRTarBase 2017
Set type: experimentally supported targets of a microRNA
Resource: http://mirtarbase.mbc.nctu.edu.tw/

Genes (9):
Rpp40 Tns1 Moap1 Gid4 Map3k1 Rmnd5a Cyfip1 E2f5 Kcnk6

Set: mmu-miR-590-5p
